# strongyloidiasis

Organism: Rattus norvegicus
Source: Rat Genome Database disease ontology annotations
Evidence codes: ISO sequence orthology

A parasitic helminthiasis infectious disease that involves infection of the intestine, lungs, skin and central nervous system with nematode Strongyloides stercoralis.

Genes annotated directly (2):
- Il18 (interleukin 18): treatment, ISO PMID:16129701
- Il5 (interleukin 5): severity, ISO PMID:9824515

Identifier: DOID:10955
Synonyms: anguilluliasis; disseminated strongyloidiasis; infection by strongyloides; strongyloidiases
Parent terms: is a Central Nervous System Helminthiasis; is a Intestinal Helminthiasis; is a Strongylida Infections; is a Parasitic Lung Diseases; is a Parasitic Skin Diseases
